Periodic fever aphthous stomatitis pharyngitis and adenitis
Homo sapiens, Enrichr library Rare Diseases GeneRIF ARCHS4 Predictions

Set type: genes associated with a disease
Resource: https://www.ncbi.nlm.nih.gov/gene/about-generif

Genes (200):
ABTB1 AC018755.18 ACSL1 ADA2 ADAM8 ADGRE1 ADGRE2 ADGRE3 ADGRE5 ADGRG3 ALOX5 AOAH AP5B1 APBB1IP APOBEC3A APOBR AQP9 ARAP1 ARHGAP25 ARHGAP27 ARHGAP30 ARHGAP45 ARHGAP9 ARRB2 ATG16L2
BCL3 BCL6 BST1 C19orf38 C3AR1 C5AR1 CASP5 CCR1 CD300E CD300LB CD53 CDC42SE1 CEACAM3 CFP CHST15 CLEC12A CLEC4E CLEC7A CPPED1 CSF2RB CSF3R CTSS CXCR1 CXCR2 CYBB
CYTH4 DDX60L DENND3 DOCK2 DOCK8 DOK3 DPEP2 EFHD2 ELF4 EMILIN2 EVI2B FCGR1BP FCGR1CP FCGR2C FCGR3A FCN1 FFAR2 FGD3 FGL2 FGR FMNL1 FPR1 FPR2 FRAT1 GBP2
GLT1D1 GMIP GPSM3 HCAR2 HCK HCLS1 HK3 HLA-A HLA-B HLA-C HLA-E HRH2 ICAM3 IFNGR2 IGSF6 IL10RA IL17RA IL6R IRAK3 IRF1 ITGAM ITGAX JAML LAPTM5 LCP1
LCP2 LGALS9 LILRA1 LILRA2 LILRA5 LILRA6 LILRB1 LILRB2 LILRB3 LIPN LITAF LRRC25 LSP1 LYN MCL1 MMP25 MNDA MPEG1 MX2 MXD1 MYD88 MYO1F NADK NAMPT NBEAL2
NCF1 NCF1B NCF1C NCF2 NCF4 NFAM1 NINJ1 NLRC4 NOD2 OSCAR P2RY13 PARVG PIK3AP1 PIK3R5 PILRA PLBD1 PLCB2 PLEKHO2 PLXNC1 PPP1R18 PRKCD PROK2 PSTPIP1 PTAFR PTPRC
PTPRE RASGRP4 RASSF2 RASSF5 RELT RHOG RIN3 RIPOR2 RNF149 RNF19B RPS6KA1 SBNO2 SECTM1 SELPLG SIGLEC14 SIGLEC5 SIGLEC9 SIRPB1 SIRPB2 SLC11A1 SLC15A3 SLC43A2 SMAP2 SPI1 SSH2
STAT6 STX11 STXBP2 TBXAS1 TCIRG1 THEMIS2 TLR1 TLR2 TLR4 TLR6 TLR8 TMEM71 TNFAIP2 TNFRSF10C TNFRSF1B TREM1 TREML4 TYMP VASP VAV1 VNN2 VSIR WAS WIPF1 ZDHHC18
